# FLYWCH1 (FLYWCH-type zinc finger 1)

Organism: Homo sapiens
Source: ChEA3 tissue library, endocrine glands
Content: genes co-expressed with the factor in samples of this tissue

Co-expressed genes (300):
FZR1, ZBTB47, ENDOG, FTLP14, XXBAC-BPG246D15.9, SIRT3, ARAF, COX7A2P1, PIERCE2, AIFM3, CRYL1, EVPLL, RP11-229P13.27, SLC33A2, TUBB8P8, PRDM6, AC083873.4, CTC-428G20.1, DHPS, ARRDC5, NACAD, AC018865.5, RPL29P3, RP11-210H10__A.1, MAP6,
RP11-597A11.3, AC073869.2, OR4A46P, MED15P1, RP1-172I22.1, GS1-388B5.1, RP11-569G9.7, COX6B1P4, RPL23AP81, GAPDHP75, RP11-404G16.2, MED15P7, NCOR1P1, ST13P13, RP11-863K10.4, BPIFA1, GOLGA8G, HMGN1P38, MTND2P21, NUTM2G, AKR1B1P1, PANK4, RP11-685B14.1, RPL34P18, GOLGA8S,
CTD-2620I22.2, POTEJ, RNF126, RNF215, CRADD, CIB2, RP11-12A2.1, RP11-420K14.6, PEX39, PRAMEF19, CTA-963H5.5, ST13P19, AC004987.9, FATE1, SCGB3A2, RP11-76E16.2, NANOGNB, GALT, RP11-728K20.1, SAXO5, RPSAP14, RP13-444K19.1, TMEM140, IPPK, RP11-439L8.2,
RP11-20O24.1, RP11-114G11.3, KLRC4-KLRK1, EIF4A2P4, BLACE, CTNND2, GOLGA2P9, RP11-30B1.1, SH2D7, PRDX1P1, PITPNM2, RP11-136I13.1, TOP3B, C11orf65, CTD-2643K12.1, ACTG1P12, MUC4, EPS15P1, RP3-423B22.5, RP11-204C16.4, CTB-47B8.1, CHCHD2P5, CDADC1, STN1, TARBP2,
FASTK, RP11-467L13.5, CDR2L, RP1-274L7.4, CCDC124, RP11-494K3.2, RPS4XP5, TSNARE1, IFRD2, RPSAP9, RPS4XP7, MTND2P29, TUBBP9, NPM1P37, RP11-119H12.1, TMEM175, SPR, RPL26P30, ACOT1, ANTKMT, EEF1A1P36, NUTM2D, LA16C-60G3.7, CCL15-CCL14, HMG20B,
FYRD1, ANO8, BRINP2, VPS37C, SNX5P1, MRPS7, RPL13AP5, AL161905.1, EEF1B2P6, RAX2, EEF1B2P1, BCRP2, RP11-831H9.11, RP1-181J22.1, GTF3C5, RP11-144C15.2, RP11-296A18.5, AC005176.2, TLE2, OR11K1P, PLK5, ABITRAM, MAD1L1, OSCP1, CHMP1A,
OLFML1, RPS7P14, LSMEM2, PIGU, HSPA8P5, RPL26P19, AC009961.2, TMEM127, METTL17, ANO10, RP11-447H19.3, FBXW5, RP11-266L9.6, STX16-NPEPL1, HDAC10, RPS7P1, ARG2, FTLP1, GMDS, RITA1, RPL21P32, TOR2A, HMGB1P4, PIH1D1, RPS4XP8,
IFT27, POU6F2, MAP1LC3A, FNDC4, COX20P1, RP11-330L19.1, RGS13, SPATA24, BCKDHA, MTATP8P2, SHISA4, PARP16, NNAT, AL135787.1, RP11-597G23.1, CUEDC1, RPS2P32, DDX51, BRI3BPP1, MTIF3, USF2, KIF26A, RP11-79P5.10, RP4-778K6.1, EEF1A1P15,
RP11-474G23.1, MSRB2, TCF25, PCGF2, UTP3, ITIH4, ST13P5, DENND10, GABRA1, TBC1D9B, OSGIN1, HOXA6, SELENOO, PNKP, DNAJB5, ATP13A5, YWHAZP2, AP2A1, SP2, RP11-235E17.2, PAK4, TIMM13, RPL7P19, RP11-435F17.1, CHDH,
CACNA1H, C3orf86P, TNFAIP1, RPL7AP66, DDC, ECSIT, GOLGA6L9, NINJ1, C9orf152, WSB2, COMMD8, GABBR1, C10orf143, SUPT3H, PTMAP4, RPL5P1, LZTR1, ACYP2, NSMF, RP11-16F15.2, ATF4P4, CACNB3, RP11-507E23.1, RARRES2, SLC25A23,
KLHDC3, GOLGA8F, RPUSD3, CTB-159G17.3, INTS1, C17orf67, IL17RE, PSMC5, ACAP3, RELA, RPS2P7, ULK1, SHKBP1, CD300LG, RASL10B, B4GALNT3, PGLS, ZNF219, ERVMER34-1, MOCS2, SWSAP1, RP11-253E3.1, CHKB, IDUA, SMPD4,
WDR5B, TULP3, RP11-371E8.4, PSMG3, WDR91, SLC35H1, CORO7, TOM1, GOLGA6L5P, APBA1, PNPLA6, CHKB-CPT1B, RP11-480I12.9, CDC26, AKR7A2, MPV17, SLC27A1, TMEM102, SPTBN4, HIP1R, PPP1R16A, DDX56, ANO4, RP4-614O4.11, SLC25A1
